Organism: Homo sapiens
Source: Harmonizome dataset TargetScan Predicted Conserved microRNA Targets
Set type: microRNA
Association: target gene-microRNA associations predicted using conserved miRNA seed sequences
Measurement: association by computational motif search

Genes (293):
CCDC190, EML4, SOS1, LRRC8C, FTSJ1, EIF2S1, CHSY3, ZFHX4, LDB3, CDK14, PUM2, OSBPL11, ANAPC16, NPY4R, ZBTB43, AP1G1, TMEM87A, DYNLL2, PROCR, KLF12, EGLN2, LINC03042, CD302, LY75-CD302, TAOK3,
C12orf43, SCARB2, ABCA1, RALBP1, PEX5L, ACTG1, NDUFAF6, ZDHHC22, PLCXD2, TOX, OTUD7B, BACE1, PPP2R3A, CLIC4, ETS1, MCTP2, ZDHHC18, MAT2B, PCDHA3, ZBTB8A, PCDHA7, PCDHA6, PCDHA2, PCDHA1, PCDHA4,
SELENOT, LZTS3, DENND6A, CDC6, PCDHAC1, PCDHA9, PCDHA8, PCDHAC2, PCDHA5, PCDHA10, CBFB, PCDHA11, PCDHA13, PCDHA12, ARHGAP24, BTF3L4, BNIP5, LHX6, PPP6R2, SLMAP, NDST3, NAIF1, NTNG1, SP8, SF3A3,
NFAT5, SNX30, CCSAP, RSKR, BCL7A, UHMK1, ARNT, MDGA2, SYNJ2BP, ZNF575, MSL1, TRPM7, MTA2, RETREG1, SNN, RALB, SIAH1, EHD3, CYLD, PRR15L, IQCC, BTBD7, BCL9L, DUOX1, ITGA10,
SLC6A6, SHISA9, CSMD1, MMP14, SAR1A, SCAMP5, PGAP2, DCLK2, ARL3, NIPBL, TCEAL8, FOXD1, BCL6B, NLGN2, EFNA5, HOOK3, PPTC7, HAPLN1, BRMS1, TMEM184B, MED14, RARB, RALY, SH2B3, NR2C1,
PDE1B, GRAMD1A, DSP, PAX6, RIMS3, CAMKV, ZNF740, LRP4, TRAF1, DDI1, PAFAH1B1, TYRO3, SRRM4, MARK2, SATL1, MYOZ2, CNOT3, MALT1, LYRM7, BICRAL, FAM219A, CNNM3, ESRRA, HARS1, PPP1R14C,
SYPL2, SLC38A12, RAD23A, ARID4B, DUSP8, MRC1, SYNCRIP, SAMD10, CDIN1, DNAJC14, BCAT1, HMGB3, CPLX3, KDM6A, CSDC2, LIF, SPATS2L, GPD1, UNC13D, MYO5A, HR, PTPN14, HIF1AN, ISLR2, NFYA,
COPS7B, PTPN21, LRRC10B, TMEM233, RGS3, TMSB4Y, CNOT2, FHDC1, AMIGO3, RAP1GAP, BSN, CRB2, ESCO2, TENM1, CEP44, KCNIP3, SULF1, RAG1, JAG1, KMT2D, METTL9, KIFC3, METTL8, BNC2, SLC46A1,
MACC1, RIPOR2, ZBTB34, TMC5, ABCB9, CYB561D1, MLEC, ZFP91, THRA, VASH2, BTBD9, KCNAB2, USP8, MARVELD1, RAB14, TBC1D25, CLASP2, MARK4, MARCHF9, REEP1, VGLL3, LUZP1, IRF5, PAK2, FBXO28,
NKPD1, DCBLD2, WIZ, RPP30, TRIQK, SLC1A2, PHC2, FBXO33, HNRNPA3, CRISPLD1, NFIB, YES1, NCDN, ETV1, SOX12, TET2, MIDEAS, LPP, XKR6, SHC3, GSG1L, VWA1, FECH, ARHGAP31, FBXL7,
SEPSECS, MYLK4, ETS2, TMEM229B, DCUN1D3, AAK1, PALD1, RIMKLA, ANTXR1, ILDR2, SCD, VAPB, RNF169, CHST3, IL17RD, AMER1, POM121C, KDM6B, SHANK2, ALG10B, POM121, ZNRF1, UBE2H, ZNF704, RIC8B,
CRPPA, GATAD2A, CACNA1E, CLMN, SLC7A6, SMAD3, HYCC2, CPEB4, KIF3B, GSE1, HIC2, VASH1, CSRNP3, PTGIS, WASF2, RANBP10, NAV1, PTCH1

Set: hsa-miR-1202
microRNA 1202. microRNAs (miRNAs) are short (20-24 nt) non-coding RNAs that are involved in post-transcriptional regulation of gene expression in multicellular organisms by affecting both the stability and translation of mRNAs. miRNAs are transcribed by RNA polymerase II as part of capped and polyadenylated primary transcripts (pri-miRNAs) that can be either protein-coding or non-coding. The primary transcript is cleaved by the Drosha ribonuclease III enzyme to produce an approximately 70-nt stem-loop precursor miRNA (pre-miRNA), which is further cleaved by the cytoplasmic Dicer ribonuclease to generate the mature miRNA and antisense miRNA star (miRNA*) products. The mature miRNA is incorporated into a RNA-induced silencing complex (RISC), which recognizes target mRNAs through imperfect base pairing with the miRNA and most commonly results in translational inhibition or destabilization of the target mRNA. The RefSeq represents the predicted microRNA stem-loop. [provided by RefSeq, Sep 2009] (NCBI Entrez Gene Database, 100302259)
Link: http://www.targetscan.org/cgi-bin/targetscan/vert_70/targetscan.cgi?mirg=hsa-miR-1202
